Relations of Homo sapiens RUNDC3B in MSigDB transcription factor motif sets, through Pathway Commons

RUNDC3B has its expression controlled by SP1.